Organism: Candida tropicalis MYA-3404
Source: Gene Ontology annotations
Aspect: molecular function
Evidence codes: IEA electronic annotation

Genes annotated directly: enables, IEA (4):
CTRG_01391, CTRG_02079, DUS4, SMM1

GO term: tRNA dihydrouridine synthase activity
Catalysis of the reaction: a 5,6-dihydrouridine in tRNA + NAD(P)+ = a uridine in tRNA + H+ + NAD(P)H.
Identifier: GO:0017150
Parent terms: is a RNA dihydrouridine synthase activity; is a catalytic activity, acting on a tRNA
